Regulation of Actin Cytoskeleton
Mus musculus, miEAA, miRPathDB WikiPathways mature

microRNAs (9):
- mmu-miR-143-5p
- mmu-miR-155-5p
- mmu-miR-29b-1-5p
- mmu-miR-31-5p
- mmu-miR-5100
- mmu-miR-540-5p
- mmu-miR-7042-5p
- mmu-miR-7229-3p
- mmu-miR-96-3p
